Organism: Mus musculus
Source: miEAA, miRTarBase mature

microRNAs (1):
mmu-miR-541-5p

microRNA set: U2surp
